Organism: Caenorhabditis elegans
Source: WormBase phenotype annotations

Genes whose perturbation gives this phenotype (4):
- chk-1 (Serine/threonine-protein kinase chk-1): (RNAi) WBPaper00031253
- elt-2 (Transcription factor elt-2): (RNAi) WBPaper00041533
- drh-3 (Helicase ATP-binding domain-containing protein): (RNAi) WBPaper00031057
- him-17 (High Incidence of Males (increased X chromosome loss)): (allele) WBPaper00031923

Further genes annotated to more specific terms (9):
- clk-2 (Telomere length regulation protein clk-2)
- umps-1 (Orotidine 5'-phosphate decarboxylase)
- polq-1 (DNA polymerase theta)
- smk-1 (Serine/threonine-protein phosphatase 4 regulatory subunit 3-like central domain-containing protein)
- him-1 (Structural maintenance of chromosomes protein 1)
- lem-3 (Ankyrin repeat and LEM domain-containing protein 1 homolog)
- mul-1 (ShKT domain-containing protein)
- helq-1 (Helicase POLQ-like)
- rad-51 (DNA repair protein RAD51 homolog)

Phenotype: organism X ray response variant
Animals exhibit variations in their response to X-ray radiation compared to that observed in control animals.
Identifier: WBPhenotype:0000276
Parent terms: is a organism ionizing radiation response variant
Child terms with annotated genes: organism hypersensitive X ray irradiation (10)
